Organism: Candida albicans SC5314
Source: Gene Ontology annotations
Aspect: molecular function
Evidence codes: IBA biological aspect of ancestor

Genes annotated directly (1):
- CAALFM_C403830WA (tRNA (guanosine(18)-2'-O)-methyltransferase): enables, IBA

Further genes annotated to more specific terms (4):
CAALFM_C206480WA TRM1 CAALFM_C404810CA CAALFM_C307400WA

GO term: tRNA (guanine) methyltransferase activity
Catalysis of the reaction: S-adenosyl-L-methionine + guanosine in tRNA = S-adenosyl-L-homocysteine + tRNA containing methylguanine.
Identifier: GO:0016423
Synonyms: tRNA (guanosine) methyltransferase activity
Parent terms: is a tRNA methyltransferase activity; is a S-adenosylmethionine-dependent methyltransferase activity
Child terms with annotated genes: tRNA (guanine(46)-N7)-methyltransferase activity (1); tRNA (guanosine(9)-N1)-methyltransferase activity (1); tRNA (guanosine(34)-2'-O-ribose)-methyltransferase activity (1); tRNA (guanine(10)-N2)-methyltransferase activity (1); tRNA (guanine(26)-N2)-dimethyltransferase activity (1)
